Ionotropic glutamate receptor pathway
Homo sapiens, Harmonizome dataset PANTHER Pathways

Link: http://www.pantherdb.org/pathway/pathDetail.do?clsAccession=P00037
Set type: pathway
Association: protein-pathway associations from curated pathways
Measurement: association by literature curation

Genes (41):
CACNG2, CACNG5, CAMK2A, CAMK2B, CAMK2D, GRIA1, GRIA2, GRIA3, GRIA4, GRIK1, GRIK2, GRIK3, GRIK4, GRIK5, GRIN1, GRIN2A, GRIN2B, GRIN2C, GRIN2D, GRIN3A, GRM2, GRM3, NSF, PICK1, SHANK1,
SLC17A6, SLC17A8, SLC1A1, SLC1A2, SLC1A3, SLC1A6, SLC1A7, SNAP23, SNAP25, SNAP29, STX11, STX19, VAMP1, VAMP2, VAMP3, VAMP8
